# karyogamy

Organism: Saccharomyces cerevisiae S288C
Source: Gene Ontology annotations
Aspect: biological process
Evidence codes: IMP mutant phenotype

The creation of a single nucleus from multiple nuclei as a result of fusing the lipid bilayers that surround each nuclei.

Genes annotated directly (2):
- MPS2 (Mps2p): involved in, IMP PMID:16923827
- MPS3 (Mps3p): involved in, IMP PMID:16923827

Further genes annotated to more specific terms (15):
KAR4 PRM3 KAR2 KAR5 BIK1 JEM1 CIK1 PRM2 KAR1 KAR3 GPA1 SPC110 CMD1 OSH3 FUS2

Identifier: GO:0000741
Synonyms: nuclear fusion; nuclear fusion during karyogamy
Parent terms: is a nucleus organization; is a organelle fusion
Child terms with annotated genes: karyogamy involved in conjugation with cellular fusion (15); nuclear membrane fusion involved in karyogamy (2)
